# Macular Dystrophy with Central Cone Involvement

Organism: Homo sapiens
Source: Rat Genome Database disease ontology annotations
Evidence codes: IAGP association of genotype and phenotype

Genes annotated directly (1):
- MFSD8 (major facilitator superfamily domain containing 8): IAGP from ClinVar; IAGP from OMIM; IAGP from ClinVar PMID:16199547; 2 more

Identifier: DOID:9004170
Synonyms: CCMD
Parent terms: is a retinitis pigmentosa; is a macular degeneration
